connective tissue
Homo sapiens, Harmonizome dataset TISSUES Experimental Tissue Protein Expression Evidence Scores

The tissue which binds together and is the support of the various structures of the body. It is made up of fibroblasts, fibroglia, collagen fibrils, and elastic fibrils. It is derived from the mesoderm and in a broad sense includes the collagenous, elastic, mucous, reticular, osseous, and cartilaginous tissue. Some also include the blood in this group of tissues. Connective tissue is classified according to concentration of fibers as loose (areolar) and dense, the latter having more abundant fibers than the former. (BRENDA Tissue and Enzyme Source Ontology, BTO_0000421)

Set type: tissue
Association: protein-tissue associations by integrating evidence from experimental studies
Measurement: association by data aggregation

Genes (837):
RPL3 RPL9 EEF1A1 COL1A1 GAPDH TUBA1B B2M DCN VIM CHD9 ACTG1 PKM EEF1D FAM223B COL3A1 RPSA RPL4 RPL6 CTSB RPS2 EEF1G RFPL4A RACK1 FTH1 RPS6
ANXA2 TUBB SPARC FTL HSPA8 RPL41 ENO1 PDE6B BCAR1 RPL13A RPS3A COL6A2 COL1A2 ACTB TCF4 RPS10 FN1 CCN2 GNAS RPS11 TPT1 FSTL1 COL6A1 FASN SAA1
RPL8 CST3 RPS20 RPL5 TMSB4X RPL37A RPS24 RPLP0 CD36 FOXRED2 COL8A1 RHOA COMP PABPC1 L1TD1 ANXA1 RPS16 RPS17 MGST1 UBC UBB MMP2 F13A1 G0S2 IFITM2
EEF2 AHNAK TIMP3 FUS NUCLEOLIN LDHA NAP1L1 MYL12A RPS14 RPS18 RPL31 RPL7 IGHG1 RPL13 RPL11 RPL10 RPL15 IFNE NNMT CLU FLNA PLIN1 COL6A3 PSAP LTBP1
NPM1 EIF4A1 CFL1 HSP90B1 RPS4X TMSB4XP4 IGLC1 TUBA1C YBX1 RPL7A SDF4 HSP90AA1 THBS1 RPL29 HNRNPA1 TPI1 HLA-B PEA15 NACA RPS5 CD74 TIMP1 RPS3 MYL6 RPS8
RPL12 RPL32 CFD H1-4 COL2A1 TAGLN FABP4 ATRN BGN MGP CCNI2 RPL10A SNORD1C HMGN2 LEP FGL2 JUNB ZEB2 IFITM1 MPEG1 TPM3 IDH1 ACTG2 TPM2 RHOQ
CD14 EIF4G2 TACC2 RPL38 PLIN2 PNRC2 PLIN4 EPAS1 AKR1C2 TGFBR2 TXNDC5 TPM1 CD151 RPS15A TNS1 MYL11 KDELR1 ST13 ATP6V1F PLP2 CRIP2 NFE2L1 CD99 INHBB CRIP1
PTMS RAD23A CRYAB PFDN5 LDHB SEPTIN2 MDM2 SEPTIN7 SERP1 AKAP12 PTMAP7 NQO1 RAD23B CDH5 RAB2A SPP1 DDR2 LCE1D POLR3GL SERPINF1 C1QB CD68 CD63 SERPINH1 AKR1C1
GYPC RPLP1 MFAP4 KTN1 YWHAZ LYVE1 CORO1C TTN ALYREF PSMC1 IGKV1-5 PHB2 FBLN1 MATR3 FRMD8 FCGBP WTAP RPLP2 EPHX1 MED16 RPL27A TNIP1 HMGA1 ADH1B TOB1
RAMAC APEX1 CLEC11A ATN1 TNC MSN ASPH CCT4 DRAP1 LILRB5 CDC42 PPP1R1A LASP1 BSG RPL23A NOXO1 RAB13 GPI RAB1A ATF4 TNNI1 UGP2 EHD2 RPL30 GLUD2
PDIA3 CD163 CD164 RPL35 ADIPOQ THRSP TPM4 ZNF816 CRISP3 LIMA1 LAMC1 MDH2 MDH1 DPEP1 SERPINE1 COA3 SERPINE2 CAPNS1 SLC25A3 RTN4 CILP CAT PGAM1 NDUFA1 RPL34
COL4A2 SLC25A6 C1QC CCN1 TAF15 TAF10 RPS27A ALDH9A1 MYC ATP6V1G2 TUBA4A BST2 SERPING1 RPN1 FOXC1 HNRNPDL HSPA5 DSTN THBS2 RASD1 CYC1 LY6E IQGAP1 PRG4 PMP22
PPP1CB NFKBIA AP3B2 SEPTIN11 C3 PPM1B PPM1G MON1A SAA2 PPP1CA SRP9 COX8A SFPQ PNPLA2 TRIP10 DDX17 PGRMC2 ARPC2 ARPC3 NUCB1 PCK1 KIF5B NFIC APLP2 MYH9
MYH1 LIN9 TNNC2 TNNC1 SPCS2 PDS5B ACTA2 STUB1 TBC1D3P2 ALDOC ALDOA STAT3 EIF4B EIF4H LRRC75A SPTAN1 GPX3 TYROBP DUSP1 ELOVL5 STMN1 RPL23 CAVIN1 RPL21 RPL26
RPL27 RPL24 RPL28 RPS9 VDAC1 RPL22 ACSL1 NDUFB10 IK KRT81 FMOD SF3B5 CEACAM5 CEACAM1 SEM1 ACSL6 RPS7 ARF3 RRAGA RPS15 RPS12 RPS13 GNAI2 COX7C CAPN10
TENT4A ACOT7 PTPRS C5orf58 CSDE1 AP2M1 PARK7 RDX MRFAP1 CLDN5 RAB11B COX6B1 LTBP4 MTHFD1 COX7A1 LIPE PLVAP PIGR LOX SRSF6 SRSF5 NDRG2 ZMAT2 TMEM14B RETSAT
ATP5MG ARHGDIB LIPA PCOLCE NDUFS7 NDUFS5 RPL36A ZNF91 HBA2 UCP2 CES1 COX4I1 ARF1 ID1 HNRNPA2B1 A2M C12orf57 RANBP1 SF3A1 ADAR HSPB6 MYH11 SYVN1 PCBP2 PCBP1
PABPC3 ATP2B4 GSN S100B PSME1 LENG8 SPARCL1 TRIR HEBP2 F8A2 NSF SAT1 SUMO2 POLR2L POLR2E PA2G4 PTP4A2 HSP90AB1 ANXA11 CKM CKB CXCL12 CXCL14 RPL19 RPL18
RPL17 RPL14 ENY2 S1PR1 VAT1 MIR1244-1 HLA-DRA GAS6 ITM2B CD52 HNRNPD HNRNPC HNRNPM HNRNPK TMED9 HNRNPU TMED2 OS9 MTIF3 CALB2 SERINC1 MCAM ACO1 JAK1 ITM2A
SCD URI1 OAZ1 TPSB2 SERINC3 ITSN1 CKAP5 CREG1 RPS21 RPS23 RPS25 RPS27 RPS26 RABAC1 COX6C RAB5C NEDD8 RPS28 RPS29 TMBIM6 OXA1L SSR2 CD248 KRTCAP2 ATP6V1E1
COX6A1 EMP1 EMP3 TMBIM1 ANP32CP CITED2 CLIC4 TXNIP PMS2P5 IGFBP5 IGFBP4 IGFBP3 APP DPT ERICH1 CLIC1 SBDS BRD2 ATP5F1A PALMD RAP1B CCL21 H3-3A H3-3B MFGE8
OGFRL1 SRRM2 GRINA ZC3H18 ZC3H13 ESYT1 LAPTM4A PTGIR PTGIS HSPA1A NOP53 ECH1 EDF1 VPS52 AQP7 ACTC1 FHL1 UBE2L3 PTTG1IP HDAC2 RABGGTB MT2A PRKCSH TNXB S100A10
S100A11 KLF2 ANP32B FBN1 STOM KCTD12 LGMN SNRPD2 TRMT112 TMEM254 COX5B GDI2 ACTN4 LGALS12 CALR CALU YBX3 BLOC1S1 SMARCC2 CD24 CDK2AP1 TLE5 ARCN1 DCXR PPA1
HLA-A BCL6 ACACB MB PSMB4 SEC61A1 PDK4 RPL36AL PTPN11 CALM1 CALM2 PRKAR2B ADRA2A MCL1 SORBS1 OPTN XRCC6 XRCC5 AOC2 LAMB2 GBX2 EPB41L2 RPL18A MAP1B CRTAP
STAT5B DNASE1L1 EGR1 DYNLL1 COPS5 MUC4 TRAPPC1 MAP4 MKNK2 HNRNPL SFRP2 SFRP4 CEMIP SOD1 SOD2 AEBP1 FOS VTI1B DDX24 NSA2 RTRAF MORF4 HNRNPR ITGB1 MXRA8
LYZ GLUL UBA1 CTSZ CTSD CTSA CTSL CTSK HNRNPA0 SYNGR2 VWF CNBP RPS4Y1 PPIA PPIG PLD3 YWHAE YWHAG YWHAB YWHAH YWHAQ UBA52 LMNA NDUFB8 NPR3
RHOB RHOC RBP7 RBP4 FXYD1 FXYD5 CEBPD CSNK2B HSPE1 EIF2S2 ECHS1 VEGFB RPL37 CCDC80 RNASE1 TLN1 IGHA1 PFKFB3 MS4A6A SET CD34 PRDX1 DBI EFEMP1 RAB7A
RARRES2 TNMD CALD1 PFN1 ANGPTL2 TNS2 BCAP31 HNRNPH1 HNRNPH3 HNRNPUL2 CIRBP EIF4EBP2 GPD1 SELENBP1 ZFP36 KIF1C LPL CHRDL1 ANPEP RPL35A PFDN2 HLA-DRB4 GINM1 IL6ST ZFP36L2
ZFP36L1 CAP1 MTURN JCHAIN LGALS4 SLC44A2 C1S HIPK3 NEB NDUFV2 IFI6 LUM S100A6 S100A4 EIF1 IGFBP6 SLC35B2 LGALS1 LGALS3 MYO1C MYL9 MYL1 MYL2 TNFSF4 ITIH5
P4HB CYBRD1 RBM39 PHB1 PLAAT3 TCEAL4 CDR1 TSHZ2 UTRN DNAJA1 RAC1 HLA-DPA1 MLF2 DPYSL3 ATP1A1 GRN ANKRD40 NXF1 TIMP4 PRPF8 ACLY KARS1 HDLBP PDCD4 PEDS1
HSPB1 ARHGAP45 SNHG12 PDGFRB TMSB10 GPAM AOC3 ADIRF CARD9 SKP1 TBCA ANKRD36 FZD4 CANX MYL12B SPATA33 CLK1 COL11A1 ACADVL CCDC3 LGALS3BP APOE APOD UBE2D3 CHMP2A
SAMHD1 SPTBN1 CAV1 SARNP DES ACAA2 KRT10 NHERF2 ATP5F1D ATP5F1E ATP5F1B ATP5PO ATP5PD ATP5PF MARCKS MEST GPNMB BTF3 UQCRB UQCRH LY6G5B SAR1B PRKAR1A DGAT2 ARL6IP1
PSMA7 AGPAT2 GSTP1 ANXA6 ANXA5 COL12A1 DNAJB1 EIF3A EIF3L HMGB1 HMGB2 TOMM7 ARL6IP5 PIK3R1 BNIP3L TLCD2 JUN SF1 DLG2 CMPK1 IPO5 HLA-E HLA-C DDX5 APRT
LCP1 TESK1 CD81 EIF3C ASAH1 ALDH2 LAMP1 COL5A1 ATP6V0C H3-4 OGA TIMP2
